Organism: Mus musculus
Source: miEAA, GO Annotations indirect mature

microRNAs (6):
- mmu-miR-210-3p
- mmu-miR-676-3p
- mmu-miR-382-3p
- mmu-miR-33-3p
- mmu-miR-29b-1-5p
- mmu-miR-669b-5p

microRNA set: regulation of L-arginine import across plasma membrane (GO:1905541)
